Gene set: Activated AMPK stimulation of fatty-acid oxidation in muscle
Species: Homo sapiens
Database: Enrichr library BioPlanet 2019
Set type: genes taking part in a curated pathway
Resource: https://tripod.nih.gov/bioplanet/

Genes (18):
ACACB, ACSL1, CAB39, CAB39L, CPT1A, CPT1B, CPT2, PRKAA1, PRKAA2, PRKAB1, PRKAB2, PRKAG1, PRKAG2, PRKAG3, SLC25A20, STK11, STRADA, STRADB
